# preribosome binding

Organism: Saccharomyces cerevisiae S288C
Source: Gene Ontology annotations
Aspect: molecular function
Evidence codes: IBA biological aspect of ancestor; IDA direct assay; IPI physical interaction

Binding to a preribosome.

Genes annotated directly (7):
- REH1 (Reh1p): enables, IBA
- REI1 (Rei1p): enables, IBA
- RRP17 (rRNA-processing protein RRP17): enables, IDA (occurs in nuclear periphery) PMID:20005841
- YVH1 (tyrosine protein phosphatase YVH1): enables, IDA (has input preribosome, large subunit precursor) PMID:19797078
- ECM1 (Ecm1p): enables, IDA PMID:35139378
- RIX7 (putative AAA family ATPase RIX7): enables, IBA
- NSA1 (ribosome biosynthesis protein NSA1): enables, IDA PMID:39209816

Complexes and other annotated entities (1):
- BUD23-TRM112 methyltransferase complex: enables, IPI PMID:22493060

Identifier: GO:1990275
Parent terms: is a ribonucleoprotein complex binding
